Organism: Schizosaccharomyces pombe
Source: PomBase single-locus phenotype annotations

Genes whose perturbation gives this phenotype (17):
- clr2 (SHREC complex subunit Clr2): clr2delta (deletion, gel electrophoresis) PMID:29852001
- raf1 (CLRC ubiquitin ligase complex WD repeat subunit Raf1/Dos1): raf1delta (deletion, gel electrophoresis) PMID:29852001
- rad16 (DNA repair endonuclease XPF): rad16delta (deletion, gel electrophoresis) PMID:29852001
- clr4 (histone lysine H3-K9 methyltransferase (Suv39) Clr4): clr4delta (deletion, gel electrophoresis) PMID:29852001
- rad52 (DNA recombination mediator Rad52 (previously Rad22)): rad22-67 (unknown, Not assayed or wild type, gel electrophoresis) PMID:8290356
- swi6 (heterochromatin (HP1) family chromodomain protein Swi6): swi6-115 (amino_acid_mutation, Not assayed or wild type, gel electrophoresis) PMID:1620099; swi6delta (deletion, gel electrophoresis) PMID:29852001
- msh2 (DNA mismatch repair protein): msh2delta (deletion, gel electrophoresis) PMID:29852001
- rad57 (DNA recombination mediator, RecA family ATPase Rad57/Rhp57): rad57delta (deletion, gel electrophoresis) PMID:29852001
- pxd1 (protein Pdx1): pxd1delta (deletion, gel electrophoresis) PMID:29852001
- pof3 (F-box protein Pof3): pof3delta (deletion, gel electrophoresis) PMID:29852001
- rik1 (CLRC ubiquitin ligase complex WD repeat protein Rik1): rik1delta (deletion, gel electrophoresis) PMID:15197176; rik1delta (deletion, gel electrophoresis) PMID:29852001
- clr3 (class 2 histone deacetylase Clr3): clr3delta (deletion, gel electrophoresis) PMID:29852001
- ckb1 (CK2 family regulatory subunit Ckb1): ckb1delta (deletion, gel electrophoresis) PMID:29852001
- clr1 (SHREC complex intermodule linker subunit Clr1): clr1delta (deletion, gel electrophoresis) PMID:29852001
- sir2 (histone deacetylase, Sirtuin family, NAD-dependent Sir2): sir2delta (deletion, gel electrophoresis) PMID:29852001
- msh3 (DNA mismatch repair protein): msh3delta (deletion, gel electrophoresis) PMID:29852001
- swd2 (Set1C complex subunit Swd2.1): swd2delta (deletion, gel electrophoresis) PMID:29852001

Phenotype: abnormal mating type switching resulting in duplication or deletion in mating-type region
A cellular process phenotype observed in the vegetative growth phase of the life cycle in which all or part of the mating-type region is duplicated or deleted upon mating type switching.
Identifier: FYPO:0003659
Synonyms: abnormal mating type switching resulting in duplication or deletion in mating-type region during vegetative growth
Parent terms: is a abnormal mating type switching
